Gene set: striated muscle thin filament
Species: Homo sapiens
Database: Harmonizome dataset COMPARTMENTS Curated Protein Localization Evidence Scores
Description: Filaments formed of actin and associated proteins; attached to Z discs at either end of sarcomeres in myofibrils. (Gene Ontology, GO_0005865)
Set type: cellular component
Association: protein-cellular component associations by integrating evidence from manual literature curation
Measurement: association by literature curation

Genes (17):
TNNT2, ACTA1, TNNC2, TNNI3, TNNI2, TNNT3, TPM3, TNNT1, TNNC1, TTN, TPM1, TPM2, TPM4, TMOD4, TNNI1, FHOD3, TMOD3
